Organism: Danio rerio
Source: ZFIN single-gene phenotypes, by affected structure or process
Aspect: biological process

Genes whose perturbation gives this phenotype (1):
- gne (glucosamine (UDP-N-acetyl)-2-epimerase/N-acetylmannosamine kinase): (increased magnitude) gne<rm4/rm4> ZDB-PUB-221115-3

Phenotype: regulation of response to oxidative stress
Any process that modulates the frequency, rate or extent of response to oxidative stress.
Identifier: GO:1902882
Parent terms: is a regulation of response to stress
Regulates: regulates response to oxidative stress
